Disease: Tietz syndrome
Species: Homo sapiens
Database: Orphanet rare diseases and associated genes
Description: Tietz syndrome is a genetic hypopigmentation and deafness syndrome characterized by congenital profound bilateral sensorineural hearing loss and generalized albino-like hypopigmentation of skin, eyes and hair.
Identifier: ORPHA:42665
Parent terms: is a Rare syndromic genetic deafness; is a Genetic hypopigmentation of the skin; is a Hypopigmentation of the skin

Associated genes (1):
- MITF (melanocyte inducing transcription factor): disease-causing germline mutation(s), PMID:10851256
